Organism: Homo sapiens
Source: Alliance of Genome Resources disease annotations
Evidence codes: IAGP association of genotype and phenotype; IEA electronic annotation

Associated genes (1):
- DSP (desmoplakin): implicated via orthology, IEA based on Dsp (Mmu) | implicated, IAGP

Disease: arrhythmogenic right ventricular dysplasia 8
An arrhythmogenic right ventricular dysplasia that has material basis in heterozygous mutation in the gene encoding desmoplakin (DSP) on chromosome 6p24.
Identifier: DOID:0110076
Synonyms: arrhythmogenic right ventricular cardiomyopathy 8; arrhythmogenic right ventricular cardiomyopathy, type 8; ARVC8; ARVD8; familial arrhythmogenic right ventricular dysplasia 8
Parent terms: is a arrhythmogenic right ventricular cardiomyopathy; is a autosomal dominant disease
